# Microscopic hematuria

Organism: Homo sapiens
Source: DisGeNET, all sources
Class: Finding

Score 0.1 to 0.3 (15):
- CLCN5 (Cl-/H+ antiporter 5)
- COL4A3 (collagen type IV alpha 3 chain)
- COL4A5 (collagen type IV alpha 5 chain)
- CTNS (cystinosin, lysosomal cystine transporter)
- F2 (coagulation factor II, thrombin)
- ACSL4 (acyl-CoA synthetase long chain family member 4)
- FN1 (fibronectin 1)
- LMX1B (LIM homeobox transcription factor 1 beta)
- LPIN2 (lipin 2)
- AMMECR1 (AMMECR nuclear protein 1)
- ADAMTS13 (ADAM metallopeptidase with thrombospondin type 1 motif 13)
- KCNE5 (potassium voltage-gated channel subfamily E regulatory subunit 5)
- NUP85 (nucleoporin 85)
- LMNB2 (lamin B2)
- MFF-DT (MFF divergent transcript)

UMLS: C0239937
